Organism: Homo sapiens
Source: Enrichr library DisGeNET
Set type: genes associated with a disease
Resource: https://www.disgenet.org

Genes (9):
- MAPK10 (mitogen-activated protein kinase 10)
- SCN1A (sodium voltage-gated channel alpha subunit 1)
- GABRB3 (gamma-aminobutyric acid type A receptor subunit beta3)
- ADGRG1 (adhesion G protein-coupled receptor G1)
- DCX (doublecortin)
- CHD2 (chromodomain helicase DNA binding protein 2)
- MT-ND1 (mitochondrially encoded NADH dehydrogenase 1)
- DNM1 (dynamin 1)
- FOXG1 (forkhead box G1)

Gene set: Lennox-Gastaut syndrome
